Transcription factor: MCM1 (transcription factor MCM1)
Organism: Saccharomyces cerevisiae
Source: TFLink, small- and large-scale evidence

Targets (1437):
SMC3, MYO5, CEG1, CSM2, SSZ1, YRF1-1, OST5, IXR1, URA6, STP4, RVB2, DIT2, CCP1, HEM3, MEK1, MAK10, CIS3, OSW1, SND1, STE2, FKS1, DBP6, MSN2, OTU2, RPS31,
FEN2, HOR7, YGP1, SRX1, RAD27, YPS3, THG1, HXT6, ABP1, MTM1, ATF2, POM152, ELP4, SAG1, HMS2, MPH1, RLI1, HMO1, FAR3, KEL3, RSM26, HPF1, GRX7, AHC2, EAR1,
GNA1, DED81, WHI2, MID2, VID28, FAS2, GRR1, ASC1, HSP31, SVF1, RPS24B, QRI5, IZH4, RPN11, SCP160, NFU1, STF2, RTG1, PIR5, SPC3, MIC60, HXT12, TEF4, MCD4, KAP123,
OXR1, SSH1, DPS1, OXP1, UTH1, TYR1, DDR2, TUP1, MYO2, GPP1, ZPR1, PHD1, RPL42B, ETT1, ITC1, KAR4, FPR4, TAF11, MCH4, BSC1, BDF2, LYS5, OST1, ACO1, GIN4,
ATP12, MET7, COX19, SRP21, DLD2, RPO26, BPL1, CHC1, FKS3, YOS9, GDH3, GIM5, RRP5, PPN1, OPI10, TFB2, FRE2, ACB1, RPB7, FIT3, ECM32, ATG39, FMC1, CDC20, RPL1A,
RRP46, REV7, ADE13, UTP14, MCD1, PCI8, STI1, GDS1, TRA1, SCM4, BUB1, SRP14, POL32, UBR1, INM1, VMA13, GPI18, MFA1, TOS6, VPS5, RAM1, YPT6, STS1, ADY3, CCT5,
NSE3, ORC2, NDJ1, MDH1, MCM1, STD1, ESA1, ARF3, YME1, COQ5, ASH1, ADH6, SPS100, SNZ3, SHG1, GLK1, EFM3, RPP0, IES2, MRN1, DIG1, PRI2, COG5, IMG1, MET1,
TPM1, THP1, WAR1, HSP104, PIR1, YAP3, PIR3, TCP1, ASP3-2, SLX8, NUM1, ATG19, SEC12, MTC2, HRR25, RCN2, CKS1, UPS1, RFC5, OM45, IFA38, LOA1, NIC96, ADH2, ERR1,
SRB5, KNS1, RTS2, PRE7, ALK1, ARF1, CAF40, POR2, EMP70, COS6, CLA4, LRP1, CYK3, HNM1, SDH5, SCT1, POP6, HOF1, TY2B-LR1, OPY2, NUR1, POP4, MET31, MCM5, ASP3-3,
TAF3, UIP3, ACS2, MOD5, MAL33, PGC1, SRT1, MUD1, HIS4, TPK1, NTE1, FAR7, FCY21, RVS161, CHS2, ELO2, MRPL28, MSA1, PLP2, DET1, OPT1, YCP4, AGA2, AFR1, VOA1,
RPL33B, SEC8, ASK1, HMRA2, MRPL8, CUP1-1, IRC15, NTG2, VPS51, BIK1, RPL15A, CIT1, RPL43B, ECM4, RPL15B, PTR2, PRS3, NSG2, ICY1, GDT1, DBF2, ROD1, COS1, TRK2, PPZ1,
ARA1, ENP2, MKT1, GFD1, STE4, PRE6, ATP20, DGA1, PDI1, FRE1, ALT2, SWM1, SIP5, CHA1, UFD1, GPT2, IRC23, TY1B-MR1, DRS2, TOA1, RAD59, PMI40, MET14, IST2, OCA5,
NUP2, PEX6, MDL1, TPO3, SSK22, EIS1, FAR1, PUN1, ISF1, RBG2, BUD21, HAP1, IMD4, HIS3, UTP11, PXR1, EGT2, FPR3, MET5, SBP1, PDR12, ALG3, PDX1, TIM17, RPL24A,
RAD28, CAF130, SEC72, FYV8, PRM10, ALG12, SFG1, HTL1, LSM4, THR1, GRE2, INM2, TAN1, PRE3, GRX2, CRH1, BUD20, GRS1, ACC1, IPT1, CHL4, CLN3, AIM39, LSB3, IES1,
RPN5, SNU13, LOT5, CCH1, INA22, SDS24, TFS1, RAD18, SRB7, HYR1, LEA1, ILM1, RPL31A, NGL2, ARL3, LPD1, AIM25, BUD19, ISY1, PSH1, LSM2, ADH3, STV1, MED11, VMA22,
CDC7, IRC19, PET100, TIP1, YHP1, RPS5, YAR1, SPO12, MYO1, TUB3, COS3, COS4, AIM41, ERG6, GPI17, LAP3, SAM35, ADE17, PEX28, YMD8, AEP1, THP3, RPA34, ALB1, SST2,
TDH2, SSC1, RTR2, SNA2, STT3, SAH1, ALK2, AFT2, GAS3, BNA5, IGD1, GPI16, TOR1, FCY2, RPL12A, SUN4, PDE1, CSL4, PIS1, ILV5, DYS1, GCV1, ASG7, ELO1, PST1,
HOG1, YPK2, TY1B-PL, RNH1, THO1, CKB2, SFK1, ANB1, MXR1, RTT102, CDC45, APE3, MCM6, TIF35, RPL42A, MIS1, RRP3, ENO2, WSC4, BBC1, FYV10, ENV7, SPT8, PRE5, PLP1,
YKE4, CPR7, TMA10, RNA15, SRP101, HSP78, MMT1, TRM12, HXT3, SSE2, MET2, RPS19A, PWP2, EMC4, PCK1, HXT7, MSE1, BMT6, HSP32, IMP2', PMT3, ISW1, GOR1, IME1, ULS1,
SAP30, SUR2, SHO1, ISU2, ENV9, RMA1, POL5, TKL1, HHT1, SED1, PRM8, JID1, MAM33, TOA2, ADE12, PRO3, IRC22, ARG3, COG2, COS9, UBP6, THI6, TY1B-GR2, ATG3, EHD3,
RPL30, PLB2, TOM71, CTS2, LIP1, RPS22B, PDC1, ADO1, MSG5, RIB5, PIC2, GCN4, PKR1, HMRA1, XPT1, PRM3, TIM10, HAP4, RRP36, CIT2, ALD6, RPE1, RCN1, PHO3, RPL39,
TAH11, EDC3, ALG7, COX11, CDC6, ARO8, YCS4, ASP3-1, ARO9, FIT2, COP1, BDH1, SSU1, RPN9, ROX3, DBP7, RIB7, TY1B-ER1, GPM3, IRC8, SMT3, SDC25, FRD1, MDL2, CWC27,
SHE4, MBF1, TSR3, MMR1, GCG1, TAF12, RRP43, HPM1, NSR1, HPC2, PMT6, ATP8, OCA2, PCL5, RVB1, YRB2, TAF7, MRT4, GAP1, SKG1, RPN7, SEC27, PHO89, CSI1, RTT107,
GGA2, SUM1, PRS1, DAN1, PTK1, DIP5, KRE29, PEP7, TOS1, UBX7, HSP10, ACE2, HSP150, DJP1, DSK2, MSC1, CSG2, MDJ1, BDH2, TIP20, PNC1, MAL31, CCT2, HO, JSN1,
VPS15, YHC1, SNU114, YDC1, TPO4, PMP1, LCP5, ARD1, TFC4, POG1, MRPS5, MTC6, HLR1, PRD1, TAF14, GYP8, THS1, GIS4, CUP1-2, NTR2, FRE7, PDR17, LSM3, SDH2, TY1B-DR6,
SAC7, SUB2, TAF10, UBP7, QCR9, TFG2, AVT7, SPI1, TY2B-GR2, AIM20, CLB2, MAK11, MUK1, SEC61, AAD6, SUI2, ERG3, EDC2, PEP12, PEX4, SAM1, YMC1, HNT1, FAL1, AHT1,
TY4A-J, CPA1, NUC1, AVT4, ELO3, SAL1, RPA135, IST3, MYO3, PMT4, GDA1, PCL10, MTC4, DBR1, TWF1, ADE1, ASE1, RRT8, PST2, ZAP1, STB6, PUP2, TY1B-BR, KRI1, FKH1,
WSC2, BUD4, FTR1, ERV46, ECM13, MUM3, MRX6, HTZ1, TRI1, LEU4, MAL11, RGI1, CAR1, CYS3, RAD51, IRC6, POS5, YIP3, TY1B-DR3, ENB1, CCC2, TIF1, RPS9B, SMY1, PMA1,
SHE9, SEC28, SMF3, ALG11, RNR2, PAR32, NHP6A, PEX8, HSH49, MPE1, PGA2, CMP2, ERJ5, PFK27, MAK16, PRP3, ROK1, ADK1, ASP1, IQG1, EGD2, SPS4, ERG28, SYF2, RAS2,
GCD11, ASP3-4, ATG18, PCL1, ERR2, COQ9, GLG1, ENA1, GNT1, CAB4, RSA3, APQ12, CHO2, NUP57, YAH1, MTL1, MID1, VPS74, BAT2, LIA1, FUN26, KTR3, MUM2, GTR1, BBP1,
IMD2, UTP8, PHO84, APA1, PRE2, QCR6, UIP4, MRH1, MRP4, IRC18, NCP1, GLO1, ITR1, DAK1, PTI1, KIN3, REH1, SWF1, RPL12B, YPS1, KGD2, RNR3, HEM12, NDC1, CAR2,
RSA4, MFA2, ADH5, ARG7, RPS11B, MSB2, FAT1, TIM12, PRM5, NGL1, RPL19B, HST4, PIL1, MSK1, ESF2, BST1, KAR2, BSC6, HUG1, VHS3, HSK3, TPS2, MIP6, PDC6, STP1,
ABM1, DXO1, SET1, STP3, NET1, CAF16, IMD1, SAM3, AIM45, ECM18, BNA3, DBP1, NCA2, SLA2, IMP4, SOL1, TY1B-ER2, SYO1, MUD2, PPS1, FYV5, SEC10, SEG2, UGA2, RCR1,
KIN4, ERG13, SSA2, SCL1, CFT1, BCY1, ODC2, TIM23, IFH1, MTF2, STE3, TRM10, CBT1, MRPL4, PDR5, COQ10, GMC1, MEP3, NDL1, TY2B-C, INP54, KTR6, RPL18A, RAI1, COX7,
HGH1, SLA1, TUB2, TY1A-ER2, RRN3, RTC3, PHO12, PAM17, PEX32, PXA1, VPS63, COS2, RPL32, DPL1, DPB4, LRE1, RSC4, SDO1, ZWF1, REG1, SPP41, EMW1, SFB3, VPS27, AAT2,
NEM1, AIM17, ARG1, RFA1, RAD55, NOP6, MSH6, RSC58, YSC83, YRO2, HAL5, ERV29, UFE1, CDC5, HUA2, RPL9B, LSM6, BYE1, MAE1, GLC3, SCW10, URA8, GPI13, CWH43, CYC3,
VAN1, YPC1, RPF1, IPK1, NPC2, MDM12, LOC1, EFM2, ZEO1, TPS1, VAC7, MRP8, HST3, YHM2, ZDS2, RPC17, YRF1-7, SNA3, MPC2, MSN4, HCS1, ECM30, IME4, PET130, UTP9,
TPO2, MTR2, CDC55, MMS2, NOG1, ECL1, ADI1, ARC35, GLO2, RSA1, YCK1, FMP46, PRS5, SSF1, HCM1, FRE4, FRQ1, PDC5, TSC10, SGS1, RPL38, HSP30, SKG6, MCM7, RSC9,
STP2, LYS1, MATALPHA2, RRP7, POL3, ISA1, VRG4, SND3, CCS1, ETP1, PIG1, TMA20, PRM15, RPL28, MNN1, AGP1, YPP1, HSP42, ERG12, HEM4, HIP1, SIM1, SAW1, SKI7, PRE9,
ORC6, MTC5, SML1, GAS2, RSM19, RFS1, VCX1, AMN1, SNF6, DIA2, VPS21, TVP18, FDH2, HRK1, SCS7, SKN1, PAN1, BUD9, API2, SPT5, TAH18, HIR3, RRT14, ERG20, EFM6,
AST1, PPX1, MCP1, DSS4, RNR1, CYT1, TCM62, MDJ2, ECM33, FAA1, PMP2, IST1, NMD2, SPC2, BPH1, CTR2, MRM2, RPL26B, ABF2, RPL18B, IMP3, RPS23B, HUR1, PHO87, OPT2,
SWD3, RRP1, BET4, REX3, PEX19, RRP8, ATG26, SUR7, KRR1, YTH1, PTM1, BOP2, GLY1, NOP12, MSC6, SOK1, ARC19, CDC42, SLM1, MTQ2, NOP16, GGA1, PRY1, PGA1, PHO11,
BOI2, TIM11, NOP53, CPR8, YFH7, DIT1, CDS1, ARP5, CLN1, CYS4, TAF4, OAC1, SAM2, ECM15, TY3B-G, EPL1, PHO8, HEH2, RRN7, SIT1, GIS1, AAP1, ALG14, RPC10, PEX34,
TKL2, GSY2, TDA6, GAL83, PMP3, TAT2, RPL11B, PUF6, RPA190, ARN2, ADE5, CWP1, TYE7, TPA1, MSS51, CLB1, YRA2, SRP68, TMA17, TY2B-OR2, AIM32, RPN8, YOX1, CSE4, CET1,
RPS21B, SWI5, HMT1, BAR1, RDR1, KCC4, MRD1, GAT2, HYP2, FDH1, PYC1, SCW4, CKA2, TUB1, RSM18, VTC3, MCM3, RPL36B, DLS1, GSY1, GND1, SEN34, ADE3, SFP1, RPL20A,
PGM1, DCP1, SNF7, IRA2, ERG10, DEF1, HMLALPHA2, ASF1, SSD1, GLC7, SSB1, ZRC1, STE12, FTH1, SNQ2, ENT2, RPL36A, NSA2, BNS1, YAK1, KIN82, RPS25B, MOT2, SDA1, BSD2,
YRF1-6, MRX3, HPT1, VPS20, PML39, UBP9, ECM1, PEA2, PFK26, QCR7, BFR2, ADH1, NIP100, UTR2, HSP60, FLC1, TLG2, FRS2, ERG11, IES6, TOS2, MMF1, TRM1, BET3, GPN2,
ALO1, GIC2, GUA1, YEA4, ABZ1, PHO86, IMH1, EKI1, NRG2, MET32, PHM8, BUD27, RTS3, RSF2, LSP1, TUM1, AHC1, PDA1, AIM46, UBI4, GAD1, MKS1, SPT16, PEX5, IDS2,
HOL1, ERG4, RRP12, MF(ALPHA)2, SEC26, PTK2, NOP1, FLO11, YSA1, PGI1, ENT5, TIF6, NEO1, AVT6, IPL1, ACO2, BSC5, IML2, MHP1, MET6, AGP2, RAX2, CSN9, AAD16, CCW12,
ERV14, DAL7, CDC28, SNL1, DIA1, TIF11, COX9, SUC2, POC4, OSH2, SPB1, USV1, CAM1, BCS1, GIS2, YKE2, INO4, COX13, AIM19, TVP23, MON2, BNI5, MIX14, CPR4, NOB1,
MDE1, PAC10, SWM2, PMT2, RPA43, FLX1, ARL1, GFA1, MTH1, SMF2, MCR1, NDE1, SOL4, CLF1, LAS21, NOP15, RGI2, RRP17, STE18, OYE2, RGA2, SIS1, TSL1, APM1, HXT4,
SEC53, BAS1, JLP2, NRM1, ARG81, IMP2, PCM1, VPS75, FSH3, CDC19, OST3, RSM7, POM33, PHO80, PRP6, VAB2, DON1, TSA1, REV1, RPS2, APL2, YPT31, PWP1, RBL2, TRP4,
TRS31, PPT2, RPS6B, RPL20B, NDI1, PGM2, PFA4, DCS1, LYP1, NPP2, CTK3, ARO1, AVT3, RPL43A, PEX27, RPC34, CTI6, MRPS18, UBP5, HMF1, GPP2, LSB1, ROG3, PLB3, VID24,
SEC24, TRS20, ATP14, HEK2, GUP2, SMI1, HOT13, CLN2, ZRT2, CSR1, ZUO1, IMD3, MNN9, STE6, FAS1, RIA1, VMA7, LCB1, TIS11, ALA1, DFR1, ERS1, PXA2, GPA1, FET3,
ATG22, BUD22, TOM40, VTC4, POP7, RPS27A, TPM2, ECM25, PMT1, ADE4, PET20, SEN2, MFT1, BUR6, ICS2, ECM3, PRM7, YRF1-3, ERG2, PDE2, MSP1, BUD16, ERG25, AGA1, RPL24B,
SCO1, SNX41, POL30, HXK2, SAR1, LTV1, YIH1, END3, FUI1, RDL2, RPL5, TY1B-JR1, GSP1, ECM2, CST6, CLP1, ADE6, CCT6, FEX1, MIX17, SLM4, MNN11, TMA16, TY4A-H, FEX2,
PRS2, MRS4, ARE2, HAA1, UBC12, MF(ALPHA)1, HIS5, SRL1, BGL2, HSP12, MCH5, PGK1, RET2, FYV7, PRX1, EDC1, SWI4, MIG2, GPD2, UBA1, URA1, NOP19, TMA23, NCA3, DNM1,
PHO5, SPA2, PAT1, PRM4, VAM10, MOB1, RBG1, WHI3, GTT1, GIR2, GCV3, YSR3
